Organism: Homo sapiens
Source: Enrichr library Rummagene signatures
Set type: gene sets mined from supplementary tables of open-access papers
Resource: https://rummagene.com/

Labelled down (20):
- ADAMTSL1 (ADAMTS like 1)
- ARHGEF5 (Rho guanine nucleotide exchange factor 5)
- BNC1 (basonuclin zinc finger protein 1)
- CPA4 (carboxypeptidase A4)
- ELOVL4 (ELOVL fatty acid elongase 4)
- FAT4 (FAT atypical cadherin 4)
- H2AC25 (H2A clustered histone 25)
- HOXC13 (homeobox C13)
- IQGAP2 (IQ motif containing GTPase activating protein 2)
- NUPR1 (nuclear protein 1, transcriptional regulator)
- PPL (periplakin)
- PRRX1 (paired related homeobox 1)
- STC2 (stanniocalcin 2)
- TMEM47 (transmembrane protein 47)
- TNFRSF10A (TNF receptor superfamily member 10a)
- TNFRSF10B (TNF receptor superfamily member 10b)
- TNFRSF10C (TNF receptor superfamily member 10c)
- TNFRSF10D (TNF receptor superfamily member 10d)
- TNFSF10 (TNF superfamily member 10)
- ZNF608 (zinc finger protein 608)

Gene list: PMC8261273-gi-21020suppl20.docx-0-Details Of Eight miRNAs And Their 3 UTR Targets Based On Down-Regulated Genes Obtained From Differenetial Expression Analysis Of Normal-Like Vs TNBC Cell-Lines 1
Study: PMC8261273
